# pleurisy

Organism: Danio rerio
Source: Alliance of Genome Resources disease annotations
Evidence codes: IEA electronic annotation

A pleural disease that is characterized by inflammation of the pleura, the lining of the pleural cavity surrounding the lungs.

Associated genes (30):
- il15 (interleukin 15): implicated via orthology, IEA based on IL15 (Hsa)
- ptgs2a (prostaglandin-endoperoxide synthase 2a): implicated via orthology, IEA based on Ptgs2 (Rno)
- alox5b.2 (arachidonate 5-lipoxygenase b, tandem duplicate 2): implicated via orthology, IEA based on Alox5 (Rno)
- ccl38.1 (chemokine (C-C motif) ligand 38, duplicate 1): implicated via orthology, IEA based on Ccl11 (Rno)
- csf3a (colony stimulating factor 3 (granulocyte) a): implicated via orthology, IEA based on CSF3 (Hsa)
- alox5b.1 (arachidonate 5-lipoxygenase b, tandem duplicate 1): implicated via orthology, IEA based on Alox5 (Rno)
- ptafr (platelet-activating factor receptor): implicated via orthology, IEA based on Ptafr (Rno)
- nos2a (nitric oxide synthase 2a, inducible): marker via orthology, IEA based on Nos2 (Rno)
- il17a/f3 (interleukin 17a/f3): implicated via orthology, IEA based on Il17a (Rno)
- nos2b (nitric oxide synthase 2b, inducible): marker via orthology, IEA based on Nos2 (Rno)
- icam3 (intercellular adhesion molecule 3): marker via orthology, IEA based on ICAM1 (Hsa)
- anxa1b (annexin A1b): implicated via orthology, IEA based on Anxa1 (Rno)
- serpine1 (serpin peptidase inhibitor, clade E (nexin, plasminogen activator inhibitor type 1), member 1): implicated via orthology, IEA based on SERPINE1 (Hsa)
- il17a/f1 (interleukin 17a/f1): implicated via orthology, IEA based on Il17a (Rno)
- esr1 (estrogen receptor 1): implicated via orthology, IEA based on Esr1 (Rno)
- csf3b (colony stimulating factor 3 (granulocyte) b): implicated via orthology, IEA based on CSF3 (Hsa)
- pla2g6 (phospholipase A2, group VI (cytosolic, calcium-independent)): marker via orthology, IEA based on Pla2g6 (Rno)
- ptgs2b (prostaglandin-endoperoxide synthase 2b): implicated via orthology, IEA based on Ptgs2 (Rno)
- ccl35.2 (chemokine (C-C motif) ligand 35, duplicate 2): implicated via orthology, IEA based on Ccl11 (Rno)
- si:dkey-63b1.1 (si:dkey-63b1.1): implicated via orthology, IEA based on Bdkrb2 (Rno)
- tnfa (tumor necrosis factor a (TNF superfamily, member 2)): implicated via orthology, IEA based on Tnf (Rno)
- il1fma (interleukin-1 family member A): implicated via orthology, IEA based on IL1RN (Hsa)
- anxa1a (annexin A1a): implicated via orthology, IEA based on Anxa1 (Rno)
- ccl38.6 (chemokine (C-C motif) ligand 38, duplicate 6): implicated via orthology, IEA based on Ccl11 (Rno)
- alox5b.3 (arachidonate 5-lipoxygenase b, tandem duplicate 3): implicated via orthology, IEA based on Alox5 (Rno)
- bdkrb2 (bradykinin receptor B2): implicated via orthology, IEA based on Bdkrb2 (Rno)
- il1b (interleukin 1, beta): marker via orthology, IEA based on Il1b (Rno)
- il17a/f2 (interleukin 17a/f2): implicated via orthology, IEA based on Il17a (Rno)
- anxa1c (annexin A1c): implicated via orthology, IEA based on Anxa1 (Rno)
- anxa1d (annexin A1d): implicated via orthology, IEA based on Anxa1 (Rno)

Identifier: DOID:10247
Synonyms: pleurisies; pleuritides; pleuritis
Parent terms: is a pleural disease; is a Respiratory Tract Infections
